# PMC7300082-41598 2020 66556 MOESM11 ESM.xlsx-Supplementary Table 10-BHLHE40 BHLHE40

Organism: Homo sapiens
Source: Enrichr library Rummagene transcription factors
Set type: gene sets mined from supplementary tables of open-access papers
Resource: https://rummagene.com/

Genes (43):
- HMGCR (3-hydroxy-3-methylglutaryl-CoA reductase)
- MYL1 (myosin light chain 1)
- CRYZ (crystallin zeta)
- WNT16 (Wnt family member 16)
- DLG5 (discs large MAGUK scaffold protein 5)
- HGF (hepatocyte growth factor)
- CENPF (centromere protein F)
- HSP90B2P (heat shock protein 90 beta family member 2, pseudogene)
- EIF2S2 (eukaryotic translation initiation factor 2 subunit beta)
- IL1B (interleukin 1 beta)
- HSP90B1 (heat shock protein 90 beta family member 1)
- PRIM1 (DNA primase subunit 1)
- SOD2 (superoxide dismutase 2)
- SDAD1 (SDA1 domain containing 1)
- HCCS (holocytochrome c synthase)
- MUC1 (mucin 1, cell surface associated)
- ACSL5 (acyl-CoA synthetase long chain family member 5)
- HMMR (hyaluronan mediated motility receptor)
- ICAM1 (intercellular adhesion molecule 1)
- TPD52 (tumor protein D52)
- MYH4 (myosin heavy chain 4)
- MC3R (melanocortin 3 receptor)
- MBL2 (mannose binding lectin 2)
- PIM1 (Pim-1 proto-oncogene, serine/threonine kinase)
- CCK (cholecystokinin)
- KPNA2 (karyopherin subunit alpha 2)
- ZMIZ1 (zinc finger MIZ-type containing 1)
- ACTN2 (actinin alpha 2)
- CDKN3 (cyclin dependent kinase inhibitor 3)
- BLVRA (biliverdin reductase A)
- PNRC1 (proline rich nuclear receptor coactivator 1)
- PRIM2 (DNA primase subunit 2)
- SPI1 (Spi-1 proto-oncogene)
- ITPK1 (inositol-tetrakisphosphate 1-kinase)
- ECM1 (extracellular matrix protein 1)
- FBP1 (fructose-bisphosphatase 1)
- RETSAT (retinol saturase)
- SGK1 (serum/glucocorticoid regulated kinase 1)
- CLCN2 (chloride voltage-gated channel 2)
- CASP9 (caspase 9)
- POLH (DNA polymerase eta)
- GNAI1 (G protein subunit alpha i1)
- PLAT (plasminogen activator, tissue type)

Study: PMC7300082
